GO term: 13-lipoxin reductase activity
Species: Mus musculus
Database: Gene Ontology annotations
Description: Catalysis of the reaction: 15-oxo-(5S,6R)-dihydroxy-(7E,9E,11Z,13E)-eicosatetraenoate + NADH + H+ = 15-oxo-(5S,6R)-dihydroxy-(7E,9E,11Z)-eicosatrienoate + NAD+.
Identifier: GO:0036185
Parent terms: is a oxidoreductase activity, acting on the CH-OH group of donors, NAD or NADP as acceptor
Aspect: molecular function
Evidence codes: ISO sequence orthology; ISS sequence or structural similarity

Genes annotated directly (1):
- Ptgr1 (prostaglandin reductase 1): enables, ISS; ISO (occurs in cytosol) PMID:24853774
